Organism: Saccharomyces cerevisiae S288C
Source: Saccharomyces Genome Database phenotype annotations

Genes whose perturbation gives this phenotype (1):
- DUT1 (bifunctional dITP/dUTP diphosphatase): reduction of function, classical genetics, minor 2-fold increase in the rate of mutation based on the CAN1 inactivation assay for mispaired bas PMID:31647103

Phenotype: mutation frequency: increased (dUTP)
Parent terms: is a mutation frequency: increased
